GATA3 (Homo sapiens): relations recorded in curated interaction databases

GATA3 interacts with ACTN2 (IntAct/BioGRID) [PMID 25910212]; ACTR6 (IntAct) [PMID 26028330]; AKAP8 (IntAct/BioGRID) [PMID 35140242]; ARID1A (IntAct/BioGRID) [PMID 35140242]; ARID1B (IntAct/BioGRID) [PMID 35140242]; ARID3A (IntAct/BioGRID) [PMID 35140242]; ARID3B (IntAct/BioGRID) [PMID 35140242]; ATP2B4 (IntAct/BioGRID) [PMID 34591612]; ATXN10 (IntAct/BioGRID) [PMID 35140242]; AURKAIP1 (IntAct) [PMID 26028330]; BCAS3 (IntAct) [PMID 26028330]; BCL7A (IntAct/BioGRID) [PMID 35140242]; BCL7C (IntAct/BioGRID) [PMID 35140242]; BCL9 (IntAct/BioGRID) [PMID 35140242]; BCOR (IntAct/BioGRID) [PMID 35140242]; BEND3 (IntAct/BioGRID) [PMID 35140242]; BMI1 (BioGRID) [PMID 17114435]; BRCA1 (BioGRID) [PMID 22120723]; C4A (IntAct) [PMID 26153859]; CBX8 (IntAct/BioGRID) [PMID 34591612]; CCAR1 (IntAct/BioGRID) [PMID 35140242]; CDH2 (IntAct) [PMID 26028330]; CDK2 (BioGRID) [PMID 24820417]; CHAT (IntAct) [PMID 32814053]; CHD7 (IntAct/BioGRID) [PMID 35140242].
GATA3 interacts with CIC (IntAct/BioGRID) [PMID 29844126, 35140242]; CPSF2 (IntAct/BioGRID) [PMID 35140242]; CPSF7 (IntAct/BioGRID) [PMID 35140242]; CREBBP (IntAct/BioGRID) [PMID 29453984, 35140242]; CTCF (IntAct/BioGRID) [PMID 35140242]; CYB5R1 (IntAct/BioGRID) [PMID 34591612]; CYSRT1 (IntAct/BioGRID) [PMID 32296183]; DCAF5 (IntAct/BioGRID) [PMID 35140242]; DCAF7 (IntAct/BioGRID) [PMID 35140242]; DDB1 (IntAct/BioGRID) [PMID 35140242]; DOT1L (IntAct/BioGRID) [PMID 35140242]; DPF1 (IntAct/BioGRID) [PMID 35140242]; DPF2 (IntAct/BioGRID) [PMID 35140242]; EHMT2 (IntAct) [PMID 26028330]; EMD (IntAct/BioGRID) [PMID 35140242]; EP300 (IntAct/DIP/BioGRID) [PMID 17075044, 35140242]; ESR1 (IntAct/BioGRID) [PMID 23403292, 25303530, 26153859]; ETS1 (HPRD) [PMID 10212281]; ETS2 (HPRD) [PMID 10212281]; FARSB (IntAct/BioGRID) [PMID 34591612]; FBRSL1 (IntAct/BioGRID) [PMID 35140242]; FBXW7 (BioGRID) [PMID 24820417]; FGFR3 (IntAct) [PMID 32814053]; FOS (IntAct) [PMID 25303530]; FOXA1 (IntAct/BioGRID) [PMID 25303530, 27926873].
GATA3 interacts with FOXC1 (IntAct/BioGRID) [PMID 35140242]; FOXP3 (BioGRID) [PMID 23395819]; FSCN1 (IntAct/BioGRID) [PMID 34591612]; FTH1 (IntAct/BioGRID) [PMID 35140242]; FTL (IntAct/BioGRID) [PMID 35140242]; FUBP1 (IntAct/BioGRID) [PMID 35140242]; FUBP3 (IntAct/BioGRID) [PMID 35140242]; GATA2 (IntAct/BioGRID) [PMID 35140242]; GCM1 (IntAct) [PMID 26899996]; GRHL2 (IntAct) [PMID 26153859]; GSE1 (IntAct/BioGRID) [PMID 35140242]; HDAC1 (IntAct/BioGRID) [PMID 26028330, 29453984, 31409898, 34026424]; HDAC2 (IntAct/BioGRID) [PMID 26028330, 29453984, 31409898]; HDAC3 (IntAct/DIP/BioGRID) [PMID 17075044, 29453984]; HDAC4 (BioGRID) [PMID 16922677]; HDAC5 (IntAct/DIP/BioGRID) [PMID 17075044]; HIF1A (IntAct/BioGRID) [PMID 28263977]; HIVEP1 (IntAct/BioGRID) [PMID 35140242]; HMG20A (IntAct/BioGRID) [PMID 35140242]; HNRNPDL (IntAct/BioGRID) [PMID 34591612]; HRAS (BioGRID) [PMID 7673206]; HSP90AA1 (IntAct) [PMID 26028330]; HSPD1 (IntAct/BioGRID) [PMID 35140242]; JMJD1C (IntAct) [PMID 26028330]; KDM1A (IntAct/BioGRID) [PMID 26028330, 31409898, 35140242].
GATA3 interacts with KDM2B (IntAct/BioGRID) [PMID 35140242]; KDM6A (IntAct/BioGRID) [PMID 35140242]; KIF11 (IntAct) [PMID 26028330]; KMT2D (IntAct/BioGRID) [PMID 35140242]; KMT2E (IntAct) [PMID 26028330]; KRTAP12-1 (IntAct/BioGRID) [PMID 32296183]; KRTAP13-2 (IntAct/BioGRID) [PMID 32296183]; KRTAP6-2 (IntAct/BioGRID) [PMID 32296183]; KRTAP6-3 (BioGRID) [PMID 32296183]; LCK (IntAct/BioGRID) [PMID 26871637]; LEMD2 (IntAct/BioGRID) [PMID 34591612]; LGALS3BP (IntAct/BioGRID) [PMID 35140242]; LMO1 (BioGRID/HPRD) [PMID 9020185, 9819382]; LMO2 (BioGRID/HPRD) [PMID 9819382]; LONP1 (IntAct/BioGRID) [PMID 35140242]; MAPK14 (BioGRID) [PMID 24820417]; MBD3 (IntAct) [PMID 26028330]; MBD4 (IntAct/BioGRID) [PMID 34591612]; MDM2 (BioGRID) [PMID 15975924]; MED1 (HPRD) [PMID 11724781]; MIDEAS (IntAct/BioGRID) [PMID 35140242]; MLLT6 (IntAct/BioGRID) [PMID 35140242]; MMRN1 (IntAct) [PMID 26028330]; MORC4 (IntAct/BioGRID) [PMID 35140242]; MOV10 (IntAct/BioGRID) [PMID 35140242].
GATA3 interacts with MRE11 (IntAct/BioGRID) [PMID 35140242]; MRPL40 (IntAct/BioGRID) [PMID 34591612]; MRPL9 (IntAct/BioGRID) [PMID 34591612]; MRPS5 (IntAct/BioGRID) [PMID 34591612]; MTA3 (IntAct/BioGRID) [PMID 26028330, 34026424]; MYB (BioGRID) [PMID 22039304]; MYCN (BioGRID) [PMID 35013218]; NCOA3 (IntAct/BioGRID) [PMID 26028330, 26153859, 35140242]; NCOR1 (IntAct/BioGRID) [PMID 35140242]; NCOR2 (IntAct/BioGRID) [PMID 35140242]; NFIA (IntAct/BioGRID) [PMID 35140242]; NFIB (IntAct/BioGRID) [PMID 35140242]; NFIC (IntAct/BioGRID) [PMID 35140242]; NNT (IntAct/BioGRID) [PMID 34591612]; NRIP1 (IntAct) [PMID 26153859]; NUP153 (IntAct/BioGRID) [PMID 34591612]; PAK1IP1 (IntAct/BioGRID) [PMID 34591612]; PAXIP1 (IntAct/BioGRID) [PMID 35140242]; PBRM1 (IntAct/BioGRID) [PMID 35140242]; PCF11 (IntAct/BioGRID) [PMID 35140242]; PCGF1 (IntAct/BioGRID) [PMID 35140242]; PEG10 (IntAct/BioGRID) [PMID 35140242]; PGR (IntAct) [PMID 26153859]; PLEKHG4 (IntAct/BioGRID) [PMID 32296183]; POLR1F (IntAct) [PMID 26028330].
GATA3 interacts with PPP6R3 (IntAct/BioGRID) [PMID 35140242]; PRMT5 (IntAct) [PMID 26028330]; PRPF40A (IntAct/BioGRID) [PMID 35140242]; PRR12 (IntAct/BioGRID) [PMID 35140242]; PRRC2B (IntAct/BioGRID) [PMID 35140242]; PSMA3 (IntAct/BioGRID) [PMID 25416956]; QKI (IntAct/BioGRID) [PMID 35140242]; RAD50 (IntAct/BioGRID) [PMID 35140242]; RARA (IntAct) [PMID 25303530]; RARB (IntAct/BioGRID) [PMID 20211142]; RARG (IntAct) [PMID 25303530]; RAVER1 (IntAct/BioGRID) [PMID 35140242]; RBBP4 (IntAct) [PMID 26028330]; RBM12 (IntAct/BioGRID) [PMID 35140242]; RBM20 (IntAct/BioGRID) [PMID 35140242]; RBPJ (BioGRID) [PMID 36129980]; RCOR1 (IntAct/BioGRID) [PMID 31409898, 35140242]; RCOR3 (IntAct/BioGRID) [PMID 35140242]; REPIN1 (BioGRID) [PMID 18338249]; RING1 (IntAct/BioGRID) [PMID 35140242]; RNF113A (BioGRID) [PMID 35819319]; RNF2 (IntAct/BioGRID) [PMID 35140242]; RNF4 (BioGRID) [PMID 29180619]; RPL34 (IntAct/BioGRID) [PMID 35140242]; RSL1D1 (IntAct/BioGRID) [PMID 35140242].
GATA3 interacts with RYBP (IntAct/BioGRID) [PMID 35140242]; SATB1 (IntAct/BioGRID/HPRD) [PMID 17057718, 35140242]; SATB2 (IntAct/BioGRID) [PMID 35140242]; SCAF4 (IntAct/BioGRID) [PMID 35140242]; SDAD1 (IntAct) [PMID 26028330]; SIX4 (IntAct/BioGRID) [PMID 35140242]; SKP1 (IntAct/BioGRID) [PMID 35140242]; SMARCA2 (IntAct/BioGRID) [PMID 35140242]; SMARCB1 (IntAct/BioGRID) [PMID 35140242]; SMARCC1 (IntAct/BioGRID) [PMID 35140242]; SMARCD1 (IntAct/BioGRID) [PMID 35140242]; SMARCD2 (IntAct/BioGRID) [PMID 35140242]; SMU1 (IntAct/BioGRID) [PMID 34591612]; SOX4 (IntAct) [PMID 22751141]; SP1 (DIP/BioGRID) [PMID 17075044, 18338249]; SPAG9 (IntAct) [PMID 26028330]; SPI1 (BioGRID) [PMID 10364157]; SSBP1 (IntAct/BioGRID) [PMID 35140242]; STAT1 (IntAct) [PMID 25303530]; STK38 (IntAct) [PMID 26028330]; STX12 (IntAct/BioGRID) [PMID 34591612]; SUGP2 (IntAct/BioGRID) [PMID 35140242]; SUMO2 (IntAct) [PMID 26153859]; TAL1 (IntAct/BioGRID/HPRD) [PMID 9819382, 21179004]; TARDBP (IntAct/BioGRID) [PMID 35140242].
GATA3 interacts with TBL1X (IntAct/BioGRID) [PMID 35140242]; TBL1XR1 (IntAct/BioGRID) [PMID 35140242]; TBX21 (IntAct/DIP/BioGRID) [PMID 17075044]; TCF7L2 (IntAct/BioGRID) [PMID 22951069, 35140242]; TFAP2C (IntAct) [PMID 25303530]; TLE1 (IntAct/BioGRID) [PMID 35140242]; TLE3 (IntAct/BioGRID) [PMID 26153859, 35140242]; TLE5 (IntAct/BioGRID) [PMID 35140242]; TOMM70 (IntAct/BioGRID) [PMID 34591612]; TOP2B (IntAct/BioGRID) [PMID 34591612]; TOX4 (IntAct/BioGRID) [PMID 34591612]; TP53 (IntAct/BioGRID) [PMID 35140242]; TRIM55 (IntAct/BioGRID) [PMID 31391242]; TRIM63 (BioGRID) [PMID 31391242]; TRPS1 (IntAct/BioGRID) [PMID 26153859, 35140242]; UBR3 (IntAct) [PMID 26028330]; USP21 (BioGRID) [PMID 23395819, 33791299]; USP7 (IntAct/BioGRID) [PMID 35140242]; USP9X (IntAct/BioGRID) [PMID 34591612, 35140242]; VAPB (IntAct) [PMID 26028330]; VTN (IntAct) [PMID 26028330]; WIZ (IntAct/BioGRID) [PMID 35140242]; YAF2 (IntAct/BioGRID) [PMID 35140242]; ZBTB9 (IntAct/BioGRID) [PMID 35140242]; ZEB2 (IntAct) [PMID 26028330].
GATA3 interacts with ZFHX4 (IntAct/BioGRID) [PMID 35140242]; ZFPM2 (IntAct/BioGRID/HPRD) [PMID 14985365, 35140242]; ZFR (IntAct/BioGRID) [PMID 35140242]; ZNF217 (IntAct) [PMID 26028330]; ZNF281 (IntAct/BioGRID) [PMID 35140242]; ZNF503 (IntAct/BioGRID) [PMID 35140242]; ZNF536 (IntAct/BioGRID) [PMID 35140242]; ZNF609 (IntAct/BioGRID) [PMID 35140242]; ZNF703 (IntAct/BioGRID) [PMID 35140242]; ZNF709 (IntAct/BioGRID) [PMID 35140242]; ZNF746 (IntAct/BioGRID) [PMID 35140242]; ZNF768 (IntAct/BioGRID) [PMID 34591612].